Gene set: HS616T HAEMATOPOIETIC AND LYMPHOID TISSUE
Species: Homo sapiens
Database: Enrichr library Cancer Cell Line Encyclopedia
Set type: genes highly expressed in a cancer cell line relative to other lines
Resource: https://portals.broadinstitute.org/ccle/home

Genes (158):
MYOCD, LDB2, STX12, MRGPRF, CRHBP, ABCA9, EMCN, LRRC32, SCUBE3, RGS4, ACTG2, MMP19, NGF, ABCA8, ADAM12, POSTN, FIBIN, LOC100506929, ANGPTL1, ADGRL4, PTGIS, THBS2, LIMS2, CMKLR2, CALHM5,
BST1, CD248, ZFPM2, SERPING1, ANKRD37, KRTAP2-2, EGFLAM, ERCC6, ABI3BP, ADGRD1, LTBP2, RHOJ, LOC100507632, TNS1, MEDAG, SULF1, KRT9, TBX18, XK, ABCA6, PDLIM3, PAMR1, INKA2, CEMIP, MFAP5,
RPTN, SYNPO2L, LMOD1, RIMS1, SLIT3, RGS7BP, KCND2, WNT2, TNFSF4, TRPC4, FOXC2, DCN, CPXM2, LRRC2, ASPN, SCRG1, ZBTB47, PI16, HSPB2, TLR4, MFGE8, FZD4, PODN, MBNL1-AS1, PPP1R14A,
NAALADL1, MYCT1, CARMN, PGBD3, ADGRF5, COX7A1, EPHA5, GSC, INMT, ARSB, FBLN5, NLGN4Y, LRP1, PRRT1, PLAC9, SGCG, CCDC81, LUZP2, KCNE4, HSPB7, MGARP, ADH1B, KRT14, FGL2, FOXE1,
SLC24A3, AZGP1P1, CNN1, LOC388630, CLEC3B, SYT15, HTR2A, FBLN2, ELN, CACNB4, LRRC17, FAP, LOC646576, LOC100507254, BGN, SFRP4, ITGBL1, LOC729420, KRT34, AQP1, PDGFRB, MYOZ2, GGT5, IRAG1, SOD3,
CCDC190, ISLR, LOC255167, ITGA8, ADAMTS2, COL15A1, HECW2, PRKG1, OSR1, NKAPL, MXRA8, GREM1, RNF180, FOXS1, SBSPON, TEK, ENG, PDGFRA, TAFA5, F10, PSG5, HHIP, EBF2, COL6A1, SSTR1,
SYNPO2, HSPB6, CTIF, PEAR1, TP53I11, LOC100505491, KRTAP1-5, KCTD16
